Organism: Homo sapiens
Source: Gene Ontology annotations
Aspect: biological process
Evidence codes: IBA biological aspect of ancestor; IDA direct assay; IEA electronic annotation; IMP mutant phenotype; ISS sequence or structural similarity; TAS traceable author statement

Genes annotated directly (14):
- BCS1L (BCS1 ubiquinol-cytochrome c reductase complex chaperone): involved in, IMP PMID:18628306; IBA; IEA
- FXN (frataxin): involved in, TAS
- LYRM7 (LYR motif containing 7): involved in, IDA PMID:23168492; TAS; IEA; IBA
- OCIAD2 (OCIA domain containing 2): involved in, IMP PMID:35080992
- SLC25A33 (solute carrier family 25 member 33): involved in, IMP PMID:20453889
- STMP1 (short transmembrane mitochondrial protein 1): involved in, ISS
- TTC19 (tetratricopeptide repeat domain 19): involved in, IMP PMID:21278747; IEA; IBA
- UQCC1 (ubiquinol-cytochrome c reductase complex assembly factor 1): involved in, IDA PMID:24385928; IBA
- UQCC2 (ubiquinol-cytochrome c reductase complex assembly factor 2): involved in, IDA PMID:24385928; IBA
- UQCC3 (ubiquinol-cytochrome c reductase complex assembly factor 3): involved in, IMP PMID:25605331; IEA; IBA
- UQCC4 (ubiquinol-cytochrome c reductase complex assembly factor 4): involved in, ISS; IBA; IEA
- UQCC5 (ubiquinol-cytochrome c reductase complex assembly factor 5): involved in, ISS
- UQCC6 (ubiquinol-cytochrome c reductase complex assembly factor 6): involved in, IMP PMID:32161263; IEA; ISS; IBA
- UQCRFS1 (ubiquinol-cytochrome c reductase, Rieske iron-sulfur polypeptide 1): involved in, IMP PMID:31883641

GO term: mitochondrial respiratory chain complex III assembly
The aggregation, arrangement and bonding together of a set of components to form the cytochrome bc(1) complex (also known as ubiquinol-cytochrome c reductase), in the mitochondrial inner membrane.
Identifier: GO:0034551
Synonyms: mitochondrial cytochrome bc(1) complex assembly
Parent terms: is a respiratory chain complex III assembly; is a mitochondrial respiratory chain complex assembly
